# positive regulation of cortisol biosynthetic process

Organism: Bos taurus
Source: Gene Ontology annotations
Aspect: biological process
Evidence codes: IEA electronic annotation

Any process that activates or increases the frequency, rate or extent of cortisol biosynthetic process.

Genes annotated directly (1):
- WNT4 (Wnt family member 4): involved in, IEA

Identifier: GO:2000066
Synonyms: positive regulation of cortisol biosynthesis; positive regulation of cortisol formation; positive regulation of cortisol synthesis
Parent terms: is a positive regulation of glucocorticoid biosynthetic process; is a positive regulation of alcohol biosynthetic process; is a regulation of cortisol biosynthetic process
Regulates: positively regulates cortisol biosynthetic process
